GO term: DNA-templated DNA replication
Species: Sus scrofa
Database: Gene Ontology annotations
Description: A DNA replication process that uses parental DNA as a template for the DNA-dependent DNA polymerases that synthesize the new strands.
Identifier: GO:0006261
Synonyms: DNA-dependent DNA replication
Parent terms: is a DNA replication
Child terms with annotated genes: mitochondrial DNA replication (7); DNA replication, synthesis of primer (7); DNA replication initiation (21); DNA strand elongation involved in DNA replication (14); pre-replicative complex assembly (1); cell cycle DNA replication (16); DNA-templated DNA replication maintenance of fidelity (47)
Aspect: biological process
Evidence codes: IBA biological aspect of ancestor; IEA electronic annotation

Genes annotated directly (2):
- POLE2 (DNA polymerase epsilon 2, accessory subunit): involved in, IEA; IBA
- WDHD1 (WD repeat and HMG-box DNA binding protein 1): involved in, IEA; IBA

Genes annotated directly: involved in, IEA (12):
PRIMPOL, POLE, POLE3, POLN, ORC6, GINS4, RFC1, POLG2, POLD2, TWNK, POLQ, POLG

Genes annotated directly: involved in, IBA; IEA (7):
HELB, MCMBP, POLD1, POLE4, RFC2, RFC3, RFC4

Genes annotated directly: involved in, IBA (4):
CHRAC1, POLD4, WDR18, WRNIP1

Further genes annotated to more specific terms (77):
A0A8W4F847 ASF1A ATAD5 ATRX BLM BOD1L1 BRCA2 CDC45 CDC6 CDT1 CENPS CENPX DDX11 DNA2 DONSON EME1 EME2 ETAA1 EXD2 EXO1 FAM111A FAM111B FANCM FBH1 GEN1
GINS1 HLTF LIG1 LIG3 MCM10 MCM2 MCM3 MCM4 MCM5 MCM6 MCM7 MCM9 MGME1 MMS22L MRE11 MUS81 ORC1 ORC2 ORC3 ORC4 ORC5 PARP1 PCNA POLA1 POLA2
POLD3 PRIM1 PRIM2 RAD50 RAD51 RAD51C RBBP8 RECQL RECQL5 RFWD3 RNASEH1 RNASEH2A RRM1 RTEL1 SAMHD1 SMARCAL1 TIMELESS TIPIN TK1 TONSL TOPBP1 TRAIP UPF1 WRN XRCC3
ZPR1 ZRANB3
